# WP247 Small Ligand GPCRs

Organism: Homo sapiens
Source: miEAA, miRWalk Pathways mature

microRNAs (6):
hsa-miR-124-3p, hsa-miR-148b-3p, hsa-miR-17-5p, hsa-miR-200c-3p, hsa-miR-21-5p, hsa-miR-335-5p
